Organism: Caenorhabditis elegans
Source: WormBase anatomy annotations

Genes expressed here (3):
- lin-26 (Transcription factor lin-26): WBPaper00003169 | enriched, WBPaper00048690
- pop-1 (Protein pop-1): WBPaper00046304
- nhr-25 (Nuclear hormone receptor family member nhr-25): WBPaper00028371 | enriched, WBPaper00048690

Genes expressed here: enriched, WBPaper00048690 (615):
C09D4.6 F32D1.7 dzpr-1 R04B5.7 F07H5.10 cku-80 pole-1 C03B1.4 cyp-34A5 F19B10.2 sup-35 F13A7.14 cyd-1 Y69A2AR.28 F25B3.5 mus-101 pyr-1 ndx-2 cdk-2 ckb-3 ari-1.3 dnsn-1 pals-31 M02D8.3 hpr-9
ifas-1 ZK616.2 ZK930.6 sdz-12 nonu-1 gst-16 nhr-177 Y54G2A.36 T05A8.8 dex-1 mam-2 clec-147 gtnt-51 Y43D4A.5 sex-1 nhr-286 T27A1.1 C07D10.5 K06B9.4 rml-5 mut-14 K08C7.4 K08F4.3 K08H2.4 sdz-27
Y48A6C.1 C50H2.4 F36D3.1 H27M09.5 syp-3 C35D10.8 pold-2 F53E10.5 T25G12.11 pri-1 hil-6 cye-1 nhr-144 psf-3 Y54G2A.40 F42C5.4 T10B5.2 orc-3 twk-5 mcm-2 lido-6 Y69A2AR.19 ceeh-1 inx-8 Y39A1A.2
nhr-211 fbxc-39 frpr-1 T22B2.3 chl-1 duxl-1 fbxb-7 C36B7.2 col-81 C10A4.3 Y6E2A.5 C06E1.1 mina-1 R10E11.9 cdt-2 mnm-2 W01C9.1 T02E1.8 gpa-4 hen-1 C55C3.1 fbxc-40 C17E4.11 F23C8.8 C29F9.5
T04A6.3 fbxa-179 Y113G7B.15 tipn-1 fbxc-42 abts-4 afmd-2 C03B1.14 F47G3.3 F23C8.7 B0238.9 ten-1 T14F9.2 C04H5.7 enu-3.6 F25B3.4 C06B8.7 inx-9 T02H6.9 ced-6 srlf-27 ung-1 phf-31 rsa-2 C48B4.8
F31B9.3 F20D6.9 pch-2 B0454.6 wee-1.3 Y75B8A.23 F19D8.2 F35B3.3 K03H9.3 exo-1 his-42 C44B7.11 ZK1248.17 W09D6.1 gpr-1 T24E12.11 clh-3 W06D4.3 sma-10 F21G4.1 fkh-6 Y42H9AR.2 kri-1 F44A6.3 F53C3.8
fbxc-52 tbx-9 Y47D3A.1 set-12 csc-1 T04D3.1 nhr-208 Y53F4B.9 msh-2 K02E10.6 Y47G7B.2 set-21 F32D1.8 rnh-1.2 ZC239.5 mre-11 F26F4.5 F23C8.1 xpo-2 T24D5.3 hlb-1 Y41D4B.17 W01A8.2 Y4C6B.1 C16D2.1
abhd-5.1 chk-1 srr-2 dsl-6 arrd-21 Y87G2A.2 F54D10.5 fbxa-2 D1005.4 ZK930.5 mboa-3 fem-3 Y46G5A.7 C29F9.6 F15D4.5 H12D21.10 trpa-1 fbxa-72 F49E2.2 T24E12.3 M05D6.9 ZC308.4 T05A8.7 mter-4 W01A11.1
Y62H9A.1 R03H10.6 btb-10 Y56A3A.33 elo-7 ZK795.2 C18H9.5 pals-27 cip-2A sld-2 F19B10.5 zif-1 msh-4 oac-7 T21D12.7 F32H2.11 F22E5.13 swt-4 B0432.9 F23D12.10 C23G10.1 T12G3.2 nhr-76 ctf-4 trul-1
lin-32 W01C9.2 F14F8.14 rif-1.1 nefr-1 Y82E9BR.1 nhr-139 spe-21 pes-8 twk-22 nhr-256 T09B9.4 scc-1 tmem-135 tag-52 pos-1 gem-4 C43E11.5 ent-2 brd-1 dsl-5 san-1 F28B12.1 Y59E1B.1 C39B5.2
sel-7 nhr-263 fax-1 dsh-2 F19B10.10 dhps-1 C29E4.15 arg-1 T10E9.8 orc-5 fkb-7 C31H5.7 Y6E2A.4 K10D3.6 cyp-13A2 Y75B8A.33 C01G6.3 F14H12.8 mcm-10 taf-11.2 col-101 nhr-195 F28H1.1 igdb-3 cul-6
irk-2 rgs-11 F12E12.6 lam-3 F19B10.1 mlc-7 C42C1.3 F13A2.1 Y41D4B.6 C06E4.8 fbxc-51 C24H10.3 ptr-8 nhr-271 ocam-1 mbtr-1 R10E4.3 try-11 Y38H6C.16 F25E5.5 C03C10.2 chaf-2 atm-1 Y106G6A.4 B0432.10
F55B12.10 pho-10 K07F5.12 jmjd-3.3 fbxa-120 agns-1 ect-2 ncr-2 best-15 nhr-60 polg-1 drl-1 clc-5 Y8A9A.4 xtr-2 ins-37 crn-4 his-38 C18E3.3 sdc-3 F09F7.5 srg-34 sbp-1 chtb-2 sid-1
F58E2.4 rrf-2 nhr-170 C39E6.2 ZK1053.4 col-181 K03H1.7 fbxa-11 fbxc-36 Y97E10AL.1 F56H11.6 Y6B3B.1 R07E5.6 F47B10.9 fbxa-115 decr-1.2 glna-1 ZK899.2 mom-1 nhr-148 F16B12.4 ham-1 Y81B9A.2 col-71 ceh-22
B0432.8 Y56A3A.30 duo-1 fbxa-189 set-32 hasp-1 jmjd-3.2 algn-6 hcp-6 T04A6.2 K07A1.13 Y54F10BM.13 gbh-1 pugs-9 set-10 ZK250.2 C14C11.2 Y39H10B.2 H01M10.2 F31D5.6 gyg-2 sago-1 H03G16.5 Y41D4B.15 W03F9.4
D2096.12 C44C10.5 T19B10.5 zwl-1 fncm-1 F53C3.7 C07H6.9 T28F4.3 K06A1.2 math-44 R06C7.6 Y11D7A.7 Y37A1A.4 zip-7 ptr-25 lep-5 fbxa-69 etfm-1 dna-2 com-1 C05B5.5 tdpt-1 H16D19.4 srsx-25 hpr-17
C49F5.6 C28C12.1 F59E11.7 K05C4.10 glp-1 twk-1 rad-51 slc-36.3 Y39E4B.5 Y119C1B.1 fbxa-143 nhr-2 C31C9.7 M79.2 lsy-12 pig-1 tsp-13 cpg-24 F42A8.1 nta-1 M03C11.6 csa-1 T14G8.2 R11H6.4 che-14
D1086.3 K02E7.6 F42C5.3 B0303.14 dscc-1 Y39G10AL.1 nhr-163 D1005.2 T24C12.1 C50D2.10 C36B7.4 mes-1 oct-2 gpn-1 F59E11.6 C25F9.2 sep-1 cutl-14 F54B11.8 ces-2 C30G7.5 ceh-1 sprp-4 gpa-9 wdr-5.3
sys-1 C37H5.14 ZK688.7 F54H12.5 clec-119 F34H10.4 lpd-2 Y66C5A.2 F19B2.6 F13A2.5 T22C8.4 ceh-8 npp-22 tnsl-1 skpt-1 H05L14.2 T20F5.5 T13G4.5 spe-46 sdz-1 T20B12.4 H09G03.1 mpst-3 T22F3.12 C33A11.2
ptd-2 T03F1.6 gly-6 F01G4.4 cyp-13A1 sto-1 C29G2.2 sir-2.3 F48F7.3 gad-2 nrf-6 mes-4 F56C11.5 C27A12.4 irld-21 F02E11.3 cyp-34A6 lin-29 kin-32 nhr-67 metl-6 brc-1 lin-46 F56D2.2 K03B8.8
acdh-5 F26F4.8 ensh-1 F12E12.12 W06D11.1 F32E10.5 T05H10.4 dog-1 pif-1 M60.7 C39B10.3 F19B10.4 pola-1 nhr-162 ZK930.4 spr-3 Y82E9BR.17 F14F9.4 C18E3.1 efhd-1 Y48G1A.1 cec-2 K05C4.3 W04A8.1 ptr-12
F14B8.6 unc-84 ska-3 irld-1 gpr-2 T13F2.6 ZK1053.2 F56H11.2 wht-6 lem-4 F48A11.4 Y38H6C.15 cdt-1 K09C4.7 F13A2.9 nhr-206 nhr-194 fbxa-83 C10A4.1 C10A4.7 plc-3 fcd-2 rpn-6.2 ced-3 srsx-6
srz-85 msh-6 C03B1.3 ZK177.11 col-63 mig-21 C07B5.6 nhr-18 nhr-140 T16G12.9 F16B12.7 C47D12.5 F48G7.10 C06E2.5 mct-6 fbxb-45 F17A2.13 F20G4.2 C56E6.2 hhat-2 T16H12.2 fbxl-2 T06G6.4 psf-2 F34D10.9
try-12 sago-2 ceh-83 ZC84.6 clc-2 T24E12.10 ceh-75 ceh-89 pals-26 atg-10 gpa-8 R07E5.5 ztf-16 taf-6.1 C16C10.9 tcab-1 mod-5 R119.5 nnt-1 W03A5.2 cyp-33E2 fbxb-101 rmh-2 Y111B2A.27 C02F5.10
F13A2.2 pes-7 M01G12.14 Y39B6A.42 F14H12.7 B0212.3 cdc-7 sws-1 Y46G5A.8 cog-1 T12G3.4 C15F1.5 nhr-111 T06G6.5 srsx-7

Structure: Z4.a
cell, anterior descendent of Z4.
Identifier: WBbt:0007025
Parent terms: is a post-embryonic cell
